# resistance to chemicals: decreased (trifluoperazine hydrochloride)

Organism: Saccharomyces cerevisiae S288C
Source: Saccharomyces Genome Database phenotype annotations

Genes whose perturbation gives this phenotype (34):
- BUD27 (prefoldin-like protein): null, homozygous diploid, systematic mutation set PMID:24360837
- CKB1 (casein kinase 2 regulatory subunit CKB1): null, homozygous diploid, systematic mutation set PMID:24360837
- CKB2 (casein kinase 2 regulatory subunit CKB2): null, homozygous diploid, systematic mutation set PMID:24360837
- GYP1 (GTPase-activating protein GYP1): null, homozygous diploid, systematic mutation set PMID:24360837
- IPT1 (inositolphosphotransferase): null, homozygous diploid, systematic mutation set PMID:24360837
- LAA1 (AP-1 complex accessory protein LAA1): null, homozygous diploid, systematic mutation set PMID:24360837
- LST7 (Lst7p): null, homozygous diploid, systematic mutation set PMID:24360837
- MNL2 (putative mannosidase MNL2): null, homozygous diploid, systematic mutation set PMID:24360837
- NEM1 (Nem1-Spo7 phosphatase catalytic subunit NEM1): null, homozygous diploid, systematic mutation set PMID:24360837
- NEO1 (aminophospholipid-translocating P4-type ATPase NEO1): null, heterozygous diploid, systematic mutation set PMID:24360837
- NHX1 (bifunctional K:H/Na:H antiporter NHX1): null, homozygous diploid, systematic mutation set PMID:24360837
- PCT1 (choline-phosphate cytidylyltransferase): null, homozygous diploid, systematic mutation set PMID:24360837
- PEP8 (retromer subunit PEP8): null, homozygous diploid, systematic mutation set PMID:24360837
- PIB2 (Pib2p): null, homozygous diploid, systematic mutation set PMID:24360837
- PTM1 (Ptm1p): null, homozygous diploid, systematic mutation set PMID:24360837
- RAM1 (protein farnesyltransferase): null, homozygous diploid, systematic mutation set PMID:24360837
- RPS9B (40S ribosomal protein uS4 RPS9B): null, homozygous diploid, systematic mutation set PMID:24360837
- RRT2 (diphthamide synthase): null, homozygous diploid, systematic mutation set PMID:24360837
- SAC3 (Sac3p): null, homozygous diploid, systematic mutation set PMID:24360837
- SPO7 (Nem1-Spo7 phosphatase regulatory subunit SPO7): null, homozygous diploid, systematic mutation set PMID:24360837
- SUR1 (mannosylinositol phosphorylceramide synthase catalytic subunit SUR1): null, homozygous diploid, systematic mutation set PMID:24360837
- TDH1 (glyceraldehyde-3-phosphate dehydrogenase (phosphorylating) TDH1): null, homozygous diploid, systematic mutation set PMID:24360837
- TRS33 (Trs33p): null, homozygous diploid, systematic mutation set PMID:24360837
- VAM10 (Vam10p): null, homozygous diploid, systematic mutation set PMID:24360837
- VPS20 (ESCRT-III subunit protein VPS20): null, homozygous diploid, systematic mutation set PMID:24360837
- VPS28 (ESCRT-I subunit protein VPS28): null, homozygous diploid, systematic mutation set PMID:24360837
- VPS29 (retromer subunit VPS29): null, homozygous diploid, systematic mutation set PMID:24360837
- VPS30 (beclin 1): null, homozygous diploid, systematic mutation set PMID:24360837
- VPS35 (retromer subunit VPS35): null, homozygous diploid, systematic mutation set PMID:24360837
- VPS36 (ESCRT-II subunit protein VPS36): null, homozygous diploid, systematic mutation set PMID:24360837
- VPS38 (Vps38p): null, homozygous diploid, systematic mutation set PMID:24360837
- VPS5 (sorting nexin 1): null, homozygous diploid, systematic mutation set PMID:24360837
- VPS74 (Vps74p): null, homozygous diploid, systematic mutation set PMID:24360837
- YOR072W (uncharacterized protein): null, homozygous diploid, systematic mutation set PMID:24360837

Parent terms: is a resistance to chemicals: decreased
